'de novo' AMP biosynthetic process
Aspergillus nidulans FGSC A4, Gene Ontology annotations

The chemical reactions and pathways resulting in the formation of adenosine monophosphate (AMP) from inosine 5'-monophosphate (IMP).

Identifier: GO:0044208
Parent terms: is a AMP biosynthetic process
Aspect: biological process
Evidence codes: IBA biological aspect of ancestor; IEA electronic annotation

Genes annotated directly (2):
- adB (adenylosuccinate synthase): involved in, IBA; IEA
- ade13 (adenylosuccinase ADE13): involved in, IBA; IEA
